GO term: UDP-glucuronate dehydrogenase activity
Species: Pseudomonas aeruginosa PAO1
Database: Gene Ontology annotations
Description: Catalysis of the reaction: UDP-alpha-D-glucuronate + NAD+ = UDP-beta-L-threo-pentopyranos-4-ulose + CO2 + NADH.
Identifier: GO:0099618
Synonyms: UDP-GlcUA decarboxylase activity; UDP-glucuronic acid dehydrogenase activity
Parent terms: is a oxidoreductase activity, acting on the CH-OH group of donors, NAD or NADP as acceptor
Aspect: molecular function
Evidence codes: IEA electronic annotation

Genes annotated directly (1):
- arnA (bifunctional UDP-glucuronic acid decarboxylase/UDP-4-amino-4-deoxy-L-arabinose formyltransferase): enables, IEA
